Gene set: positive regulation of calcineurin-NFAT signaling cascade
Species: Homo sapiens
Database: Harmonizome dataset GO Biological Process Annotations 2025
Description: Any process that activates or increases the frequency, rate or extent of signaling via the calcineurin-NFAT signaling cascade. (Gene Ontology, GO_0070886)
Link: http://amigo.geneontology.org/amigo/term/GO:0070886
Set type: biological process
Association: gene-biological process associations from curated gene annotations
Measurement: association by literature curation

Genes (20):
- LACRT (lacritin)
- PPP3CC (protein phosphatase 3 catalytic subunit gamma)
- CIB1 (calcium and integrin binding 1)
- LMCD1 (LIM and cysteine rich domains 1)
- IGF1 (insulin like growth factor 1)
- PTBP1 (polypyrimidine tract binding protein 1)
- SPPL3 (signal peptide peptidase like 3)
- CHP2 (calcineurin like EF-hand protein 2)
- CAMTA1 (calmodulin binding transcription activator 1)
- CLEC7A (C-type lectin domain containing 7A)
- TNF (tumor necrosis factor)
- CHERP (calcium homeostasis endoplasmic reticulum protein)
- PPP3R1 (protein phosphatase 3 regulatory subunit B, alpha)
- PPP3CA (protein phosphatase 3 catalytic subunit alpha)
- PPP3R2 (protein phosphatase 3 regulatory subunit B, beta)
- PPP3CB (protein phosphatase 3 catalytic subunit beta)
- C10orf71 (chromosome 10 open reading frame 71)
- AKAP6 (A-kinase anchoring protein 6)
- SLC9A1 (solute carrier family 9 member A1)
- AKAP5 (A-kinase anchoring protein 5)
